Organism: Homo sapiens
Source: Enrichr library Cancer Cell Line Encyclopedia
Set type: genes highly expressed in a cancer cell line relative to other lines
Resource: https://portals.broadinstitute.org/ccle/home

Genes (496):
FLJ40852, RHBG, WNT4, CFAP45, PLEKHH1, GRIA3, LINC01122, MTERF2, MRNIP, SUB1, LOC728024, MAGI1, B3GALT5-AS1, SIDT1, ZSCAN26, ERLIN2, GP2, LINC01465, RLN1, CNTNAP2, ARMC2, GRIK4, FAAH, CATSPERG, LOC283335,
HTR1E, TGFB3, TAS2R10, DYDC2, RRAGB, NMNAT3, TMEM232, CYTH2, MYO15A, SH3BGR, ZDHHC8BP, GABRD, CFAP97D1, RPS6KL1, TRPS1, FADD, TTC36, ALDH3B2, PDE10A, UQCRB, TFCP2L1, CBLN1, WHRN, SAYSD1, CAMK2B,
GPR173, ZG16B, AGAP11, ABCC6, PVALB, ZNF24, DENR, SOAT2, E4F1, PPP1R1A, SLC12A5, SLC1A2, ELAPOR1, WWP1, PHOSPHO2, SOWAHA, DKFZP586I1420, LDHAL6B, ADAM7, XPO7, TMEM145, FKBP4, SYT5, SYCP2, SNED1,
CSRNP2, TRIM3, LOC388780, PCP2, BRF2, ESR1, INPP5J, TBC1D15, C1orf226, LRRC27, TMEM8B, CDHR3, ULK3, MAP3K12, C5AR2, HPN, ATG9B, LOC100506686, RLN2, PPP6R3, SLAIN2, ENHO, MMP25, CSAD, ZNF396,
PAAF1, ZC2HC1A, SYT7, ZFR2, LOC100506125, CTNND2, IL19, ACER3, KATNAL2, CFAP69, SSH3, DEGS2, LOC100507579, CELF4, TRAPPC5, HS3ST5, LOC100652972, NFATC4, DNAI4, CFAP70, LOC144486, ACER1, GOLGA7B, FAM193B, NRIP3,
PAX2, KNDC1, FFAR2, STH, MAPT, ASB8, C2CD3, SUSD3, LOC100506409, ARFGEF3, ELOVL2, PPIP5K1, DCAF10, CLEC3B, AQP11, NBEAL2, LOC100506813, SSTR2, EGOT, NR3C2, ZNRF2, TIGD6, LOC284276, CFAP43, MAPK15,
SUSD4, C2CD4C, COPS4, ZNF251, NAPB, SNRPE, HCN4, RAB6A, MICOS10, MUCL1, VASH1, UCP3, CDH20, EXOC3L4, DYNLRB2, KCNJ6, KCTD6, LOC100506929, ETV2, GLYATL2, DTX3, C1QTNF3, RHOB, LTO1, CELSR1,
CCDC170, RGL2, NXPH1, DNAI7, C11orf58, LOC100132356, NXPH3, SENP1, PART1, IQUB, LOC100506012, HEY2, ATP6V1B1, DRC2, RFPL1S, EBF4, STPG2, PRPF40B, RGS7, BAG4, RBM18, SPAG6, ARL3, GRIK3, THRSP,
NOD2, BSN, PPFIA1, CDSN, TNK2, ETNK2, CPEB4, LOC100507278, DCPH1, RAB11FIP4, BICDL1, MSMB, ELMOD3, JAK2, TGM3, SVOP, FLJ45983, PLXNB1, DEFB132, DNASE1L2, INTS4, PLAAT2, TRIL, GATC, JAKMIP3,
C4orf36, KIAA0825, RERG, ZNF346, PPM1J, HCAR1, LOC100506379, SPDEF, BRWD1, AIP, PDZD4, SENP7, DCD, DNAL4, CFAP91, CFAP184, KDM4B, RUNDC3A, AHI1-DT, LOC283404, KIFC2, DNAI1, LOC100507376, PLCD4, ARHGEF26-AS1,
GOLGA2P5, RHOXF1, LOC692247, PEG3-AS1, RAPGEFL1, CPLX2, ULK1, ERICH3, ZNF563, LOC100506238, ZMAT4, OVGP1, CAND1, CFAP221, PLXNA4, NDUFC2, FPGT, CST9, TMEM176B, CACNA2D2, ZDHHC15, STK36, LOC100507322, C12orf60, RIC3,
FBP1, KATNBL1, SPCS2, KCNH3, RNF103, NOVA1, LOC100506994, NR2E3, SLC4A8, LOC100128977, ARL6IP4, LOC100506497, INSYN1, PHF21B, PEBP4, SMIM8, PCGF3, LOC283856, UNC5A, ASIC3, RAD21-AS1, RNF14, ZMAT1, CRNKL1, TESMIN,
ZNF688, MUC5B, RET, ZFP2, H2AJ, PLPBP, MFSD8, PIGQ, LOC100506974, FGFR1, PDRG1, ZNF626, CTTNBP2, SPOPL, LOC100652860, NME5, SCNN1D, CAMP, LOH12CR2, PAXBP1-AS1, LINC01023, PNMT, HPX, IFT70A, IGSF9B,
LOC283693, CCDC184, HLF, LRRC56, SPMIP5, KCNH7, EGR3, DDHD2, CREB3L4, KCNJ11, PEG3, CENPU, EFCAB7, ABCC8, SCUBE2, LINC00685, LOC255512, ZNF641, KAT6A, ASTN2, LOC644246, CRBN, ANKRD13D, PLAAT5, CACNA1C,
CST9L, PAK1, ANKRD30A, LOC100507584, NDUFB4, GASK1A, DQX1, CLNS1A, KCNC1, ZNF599, FRS2, TFAP2B, COX7A2L, LRATD1, NKAIN1, DALRD3, CACNA1H, SPEF2, GALNT16, PFDN5, ETFBKMT, OAZ3, CAPN13, EMSY, AK9,
MIRLET7BHG, PCDHA10, LRRC10B, LHX6, DNALI1, MACIR, LRRC75B, TEX22, TMEM229B, ASIC2, LOC388588, RPS6KB2, ZBTB6, TMEM134, LOC153684, PLAC1, KIF12, RHPN1, CCR8, RTBDN, ZMYND10, MGP, EPB41L4A-DT, MDH1B, LSM1,
KCNU1, AFF3, ZIM2, ZNF252P-AS1, MIR7-3HG, ALG8, LY6H, LOC219347, NECAB3, HRH3, CLSTN2, TBX3, RAD9A, HID1, B4GALNT4, TTTY11, KCNC2, TULP4, AAMDC, ACADSB, PPFIA3, LCN12, RABL3, ASH2L, NECAP1,
PLPP5, LINC01550, ROGDI, CAMSAP3, LOC100507094, GARNL3, SERPINA5, CDKN2B-AS1, COPS9, LACRT, HTR7P1, XRRA1, CUL3, HDHD5-AS1, ZIC3, CLOCK, FAM184B, CHRM4, DNAH7, GSTM3, CCDC85A, LAMTOR3, KCNQ3, RGS11, DCTN4,
EXOSC3, ELMOD2, ANKRD50, DUSP15, CFAP206, NOS1AP, PLIN5, KIF3A, CFAP36, GREB1, NDUFA7, ZNF442, MRTFB, PCDHA9, IFT70B, NEXMIF, CCDC30, ANKRD26, LRP2, NDUFV1, LOC284600, LRP2BP, TSIX, CFAP44, RBM24,
ZNF135, TPCN2, ARFIP2, NSD3, GARIN1A, SCRT1, FGFR4, LOC100294362, PRLR, SH3GLB2, AMN1, EFCAB6, RSF1, LOC147670, EOLA2, MORN5, SLC35D4, MPP3, LOC100128511, ALG10B, FGF12

Set: MDAMB134VI BREAST
